# anaerobic growth: absent

Organism: Saccharomyces cerevisiae S288C
Source: Saccharomyces Genome Database phenotype annotations

Growth in the absence of oxygen.

Genes whose perturbation gives this phenotype (7):
- AIM32 (Aim32p): null, classical genetics PMID:34461091
- ATP4 (F1F0 ATP synthase subunit 4): unspecified, classical genetics PMID:4358614
- FAT1 (long-chain fatty acid transporter FAT1): null, classical genetics, YNBD containing ergosterol and oleate PMID:10880966
- OSM1 (fumarate reductase): reduction of function, classical genetics PMID:25378625
- PFK1 (6-phosphofructokinase subunit alpha): reduction of function, classical genetics PMID:6218165
- RLI1 (Fe-S cluster-binding ribosome biosynthesis protein): repressible, classical genetics, determined to be essential under anaerobic (and aerobic) conditions PMID:26182403; repressible, classical genetics, mutation of both [4Fe-4S] coordination sites results in inviability under anaerobic conditions while PMID:26182403
- TIM54 (Tim22-complex subunit TIM54): null, classical genetics, YPD PMID:28814504
